# regulation of MAPK cascade

Organism: Homo sapiens
Source: Gene Ontology annotations
Aspect: biological process
Further genes annotated only to more specific terms: 582
Evidence codes: IBA biological aspect of ancestor; IDA direct assay; IEA electronic annotation; IMP mutant phenotype; ISS sequence or structural similarity; TAS traceable author statement

Any process that modulates the frequency, rate or extent of signal transduction mediated by the MAP kinase (MAPK) cascade.

Genes annotated directly (17):
- APP (amyloid beta precursor protein): involved in, ISS
- ATP6AP2 (ATPase H+ transporting accessory protein 2): involved in, IDA PMID:12045255; IDA PMID:15746149
- CD24 (CD24 molecule): involved in, IDA PMID:11313396
- LBH (LBH regulator of Wnt signaling pathway): involved in, IMP PMID:17390236
- MAP3K7 (mitogen-activated protein kinase kinase kinase 7): involved in, IDA PMID:22158122
- MYOC (myocilin): involved in, IDA PMID:23629661
- PHLPP1 (PH domain and leucine rich repeat protein phosphatase 1): involved in, IMP PMID:24530606
- PRDM11 (PR/SET domain 11): involved in, IMP PMID:25499759
- REN (renin): involved in, IDA PMID:12045255
- RNF41 (ring finger protein 41): acts upstream of or within, IDA PMID:17145873
- SHOC2 (SHOC2 leucine rich repeat scaffold protein): involved in, IDA PMID:35768504; IDA PMID:35830882; IDA PMID:35831509; IDA PMID:36175670
- SPRED1 (sprouty related EVH1 domain containing 1): involved in, TAS PMID:18216281
- TAB1 (TGF-beta activated kinase 1 (MAP3K7) binding protein 1): involved in, IDA PMID:22158122; IEA
- TAB2 (TGF-beta activated kinase 1 (MAP3K7) binding protein 2): involved in, IDA PMID:22158122
- TAB3 (TGF-beta activated kinase 1 (MAP3K7) binding protein 3): involved in, IDA PMID:22158122
- ULK4 (unc-51 like kinase 4): acts upstream of or within, IMP PMID:24284070
- VRK2 (VRK serine/threonine kinase 2): involved in, IMP PMID:20679487

Genes annotated directly: involved in, IBA (19):
CSF1R, GRAP, GRAP2, GRB2, KDR, MAP4K4, MINK1, PAK1, PAK2, PAK3, PAK4, PAK5, PAK6, SLA, STK3, STK4, STK40, TAOK3, TNIK

Genes annotated directly: involved in, IEA (4):
- DRD2 (dopamine receptor D2)
- NPFFR2 (neuropeptide FF receptor 2)
- HRH4 (histamine receptor H4)
- TRAF2 (TNF receptor associated factor 2)

Complexes and other annotated entities (3):
- Amyloid-beta protein 40/42 oligomeric complex: involved in, ISS
- TAK1-TAB complex, TAB3 variant: involved in, IDA PMID:22158122
- TAK1-TAB complex, TAB2 variant: involved in, IDA PMID:22158122

Identifier: GO:0043408
Synonyms: regulation of MAP kinase cascade; regulation of MAP kinase kinase kinase cascade; regulation of MAPKKK cascade; regulation of mitogen activated protein kinase cascade; regulation of mitogen activated protein kinase kinase kinase cascade; regulation of mitogen-activated protein kinase cascade
Parent terms: is a regulation of intracellular signal transduction
Regulates: regulates MAPK cascade
Child terms with annotated genes: regulation of stress-activated MAPK cascade (32); negative regulation of MAPK cascade (163); positive regulation of MAPK cascade (424); regulation of JNK cascade (138); regulation of ERK1 and ERK2 cascade (283); regulation of ERK5 cascade (2); regulation of p38MAPK cascade (40)
